Relations of Homo sapiens RAP1B in curated interaction databases, through Pathway Commons

RAP1B interacts with A2M (IntAct/BioGRID) [PMID 21900206]; AARS2 (IntAct/BioGRID) [PMID 26496610]; ACADL (BioGRID) [PMID 33961781]; ACE2 (BioGRID) [PMID 36057605]; AGPAT1 (BioGRID) [PMID 33961781]; ALAS1 (IntAct/BioGRID) [PMID 21900206]; AP3M1 (IntAct/BioGRID) [PMID 26496610]; APLP1 (IntAct/BioGRID) [PMID 21900206]; APP (BioGRID) [PMID 21832049]; ARF6 (BioGRID) [PMID 34079125]; ATP6AP2 (IntAct/BioGRID) [PMID 26496610]; BAP1 (BioGRID) [PMID 35446349]; BCAR1 (BioGRID) [PMID 33001583]; BIRC3 (BioGRID) [PMID 30948266]; BRAF (BioGRID) [PMID 27034005]; CAB39L (BioGRID) [PMID 33961781]; CABCOCO1 (BioGRID) [PMID 33961781]; CALR (IntAct) [PMID 32814053]; CAV2 (IntAct/BioGRID) [PMID 31980649]; CCT7 (IntAct/BioGRID) [PMID 21900206]; CD177 (IntAct) [PMID 21193407]; CD300E (BioGRID) [PMID 33961781]; CDC34 (BioGRID) [PMID 29564676]; CDC42 (BioGRID) [PMID 26344197, 31871319]; CDKAL1 (BioGRID) [PMID 33961781].
RAP1B interacts with CENPM (BioGRID) [PMID 33961781]; CFTR (IntAct) [PMID 36012204]; CHGB (IntAct/BioGRID) [PMID 21900206]; CNDP2 (BioGRID) [PMID 35831314]; CSAD (IntAct/BioGRID) [PMID 21900206]; CUL4A (BioGRID) [PMID 32235678]; DDAH2 (IntAct/BioGRID) [PMID 21900206]; DERL2 (BioGRID) [PMID 33961781]; DICER1 (IntAct/BioGRID) [PMID 26496610]; DLST (IntAct) [PMID 32814053]; DMXL1 (IntAct/BioGRID) [PMID 26496610]; DNAJB1 (BioGRID) [PMID 33961781]; E2F4 (BioGRID) [PMID 35253629]; EAF1 (BioGRID) [PMID 33961781]; EMC2 (BioGRID) [PMID 27342126]; ESR2 (BioGRID) [PMID 29509190]; EZH2 (BioGRID) [PMID 36517590]; FAF1 (IntAct/BioGRID) [PMID 21900206]; FANCD2 (BioGRID) [PMID 31180492]; FGF4 (BioGRID) [PMID 33961781]; FN1 (IntAct/BioGRID) [PMID 19738201]; FZR1 (BioGRID) [PMID 33306668]; GAR1 (IntAct/BioGRID) [PMID 26496610]; GHITM (BioGRID) [PMID 33961781]; GRPR (IntAct/BioGRID) [PMID 28514442, 33961781].
RAP1B interacts with HDAC6 (BioGRID) [PMID 35676659]; HDLBP (BioGRID) [PMID 36244648]; HRAS (IntAct/HPRD) [PMID 8332187, 11857081, 16316996]; HSD17B13 (BioGRID) [PMID 33961781]; HSPA8 (BioGRID) [PMID 32687490]; ICE2 (BioGRID) [PMID 33961781]; IL20RB (BioGRID) [PMID 33961781]; ILF2 (BioGRID) [PMID 22939629]; ITGA4 (BioGRID) [PMID 22623428]; ITGB8 (BioGRID) [PMID 33961781]; KBTBD4 (BioGRID) [PMID 33417871]; KCNIP3 (BioGRID) [PMID 25416956]; KIAA1191 (IntAct/BioGRID) [PMID 26496610]; KIAA1549 (BioGRID) [PMID 27034005]; KLC1 (IntAct/BioGRID) [PMID 26496610]; KLK10 (BioGRID) [PMID 33961781]; KMT2B (IntAct/BioGRID) [PMID 21900206]; KRIT1 (BioGRID) [PMID 22577140]; LIMA1 (IntAct/BioGRID) [PMID 26496610]; LRIF1 (IntAct/BioGRID) [PMID 21900206]; LRRK2 (IntAct) [PMID 31046837]; MAGEF1 (BioGRID) [PMID 33961781]; MAP3K14 (IntAct) [PMID 14743216]; MAP3K4 (IntAct/BioGRID) [PMID 26496610]; MAPT (IntAct) [PMID 35063084].
RAP1B interacts with MCC (IntAct) [PMID 17353931]; MED28 (BioGRID) [PMID 33961781]; MKI67 (IntAct/BioGRID) [PMID 26949251]; MMGT1 (BioGRID) [PMID 27342126]; MOGS (BioGRID) [PMID 22939629]; MOV10 (BioGRID) [PMID 22939629]; MRPS35 (IntAct/BioGRID) [PMID 26496610]; MTUS2 (IntAct/BioGRID) [PMID 32296183]; MYLK4 (BioGRID) [PMID 33961781]; NCKAP5L (IntAct/BioGRID) [PMID 26496610]; NEK7 (IntAct) [PMID 32814053]; NGRN (BioGRID) [PMID 33961781]; NRBP2 (IntAct/BioGRID) [PMID 26496610]; NTNG1 (BioGRID) [PMID 33961781]; OPTN (BioGRID) [PMID 33961781]; PACC1 (IntAct/BioGRID) [PMID 28514442, 33961781]; PADI3 (BioGRID) [PMID 33961781]; PAK2 (IntAct) [PMID 17353931]; PCED1A (BioGRID) [PMID 33961781]; PDHB (IntAct/BioGRID) [PMID 21900206]; PKM (IntAct/BioGRID) [PMID 21900206]; PLEKHM1 (BioGRID) [PMID 27777970]; PLPPR1 (IntAct/BioGRID) [PMID 26186194, 28514442, 33961781]; PLTP (IntAct/BioGRID) [PMID 26186194, 28514442]; PPP1R14B (BioGRID) [PMID 36484700].
RAP1B interacts with PRKACA (HPRD) [PMID 12089143]; PRKN (BioGRID) [PMID 35256949]; RAB11A (BioGRID) [PMID 37232246]; RAB1B (IntAct) [PMID 24605759]; RAB25 (BioGRID) [PMID 37232246]; RAB35 (BioGRID) [PMID 35831314]; RAB4A (BioGRID) [PMID 37232246]; RAB5A (BioGRID) [PMID 26344197]; RAB5B (BioGRID) [PMID 26344197]; RAB5C (BioGRID) [PMID 26344197]; RAB7A (BioGRID) [PMID 26344197]; RAB7B (IntAct/BioGRID) [PMID 21988832]; RAB8A (BioGRID) [PMID 26344197]; RAB8B (BioGRID) [PMID 26344197]; RAC1 (BioGRID) [PMID 31871319]; RAC2 (BioGRID) [PMID 31871319]; RAC3 (BioGRID) [PMID 31871319]; RAF1 (BioGRID) [PMID 36244648]; RALGDS (IntAct/BioGRID) [PMID 21988832, 22705156, 32296183]; RAP1GAP (BIND/IntAct) [PMID 15141215, 18309292]; RAP1GDS1 (IntAct/BioGRID) [PMID 28514442, 33961781]; RAPGEF1 (HPRD) [PMID 8524240]; RAPGEF3 (IntAct) [PMID 18692051]; RASL10A (IntAct/BioGRID) [PMID 26186194, 28514442, 33961781]; RASSF5 (IntAct/BioGRID/HPRD) [PMID 9488663, 25416956].
RAP1B interacts with RD3 (BioGRID) [PMID 26186194]; RGL1 (BioGRID) [PMID 33961781]; RGL2 (BioGRID/HPRD) [PMID 8939933, 21988832]; RGS2 (IntAct/BioGRID) [PMID 21988832]; RHOA (BioGRID) [PMID 31871319]; RHOB (BioGRID) [PMID 31871319]; RHOC (BioGRID) [PMID 31871319]; RHOD (BioGRID) [PMID 31871319]; RHOF (BioGRID) [PMID 31871319]; RHOH (BioGRID) [PMID 31871319]; RHOJ (BioGRID) [PMID 31871319]; RHOQ (BioGRID) [PMID 31871319]; RIN3 (IntAct/BioGRID) [PMID 32552912]; RPL35A (BioGRID) [PMID 33961781]; RPTOR (BioGRID) [PMID 24337580]; RTN1 (BioGRID) [PMID 33961781]; SCYL3 (BioGRID) [PMID 33961781]; SDF4 (IntAct/BioGRID) [PMID 21900206]; SHISA2 (BioGRID) [PMID 33961781]; SMAP1 (BioGRID) [PMID 35831314]; SMURF2 (HPRD) [PMID 17318188]; STAM (BioGRID) [PMID 33961781]; STX12 (BioGRID) [PMID 26344197]; STX7 (BioGRID) [PMID 26344197]; SYT6 (BioGRID) [PMID 33961781].
RAP1B interacts with TECTB (BioGRID) [PMID 33961781]; TLE1 (IntAct/BioGRID) [PMID 21900206]; TM4SF18 (BioGRID) [PMID 33961781]; TOLLIP (BioGRID) [PMID 33961781]; TOMM70 (IntAct) [PMID 32728199]; TP53 (IntAct/BioGRID) [PMID 21900206]; TPGS2 (BioGRID) [PMID 33961781]; TPM1 (BioGRID) [PMID 33961781]; TPST2 (BioGRID) [PMID 33961781]; TRIM25 (BioGRID) [PMID 29117863]; TRIM28 (BioGRID) [PMID 29955894]; TRIM31 (BioGRID) [PMID 34650049]; TRIM37 (BioGRID) [PMID 33194618]; TRIM67 (BioGRID) [PMID 36215168]; TSEN2 (IntAct/BioGRID) [PMID 26496610]; UBR4 (IntAct/BioGRID) [PMID 26496610]; UNC119 (IntAct/BioGRID) [PMID 21900206]; UQCRC2 (BioGRID) [PMID 26344197]; USP32 (IntAct/BioGRID) [PMID 26496610]; USP5 (BioGRID) [PMID 35831314]; VCAM1 (IntAct/BioGRID) [PMID 19738201, 22623428]; VIPR1 (BioGRID) [PMID 33961781]; WDR46 (BioGRID) [PMID 33961781]; WRAP53 (IntAct/BioGRID) [PMID 26496610]; XRCC1 (IntAct/BioGRID) [PMID 26496610].
RAP1B interacts with XRCC6 (BioGRID) [PMID 30585729]; ZBTB2 (BioGRID) [PMID 33301849]; ZDHHC17 (IntAct/BioGRID) [PMID 24705354]; ZDHHC5 (IntAct) [PMID 31402609]; ZFHX4 (IntAct/BioGRID) [PMID 30021884]; ZNF135 (IntAct/BioGRID) [PMID 21900206]; ZRANB1 (BioGRID) [PMID 35944360].
RAP1B is in a complex with HEG1 (CORUM) [PMID 23814056]; KRIT1 (CORUM) [PMID 23814056].